STK24 (serine/threonine kinase 24)
Homo sapiens, KEA3, ARCHS4.coexp library

Content: genes co-expressed with the kinase across public RNA-seq samples

Co-expressed genes (300):
SERPINB5, KLF13, RAPGEF1, MINK1, GNB2, F11R, NOP9, CTNNBIP1, LRRC59, PKP3, INF2, CARM1, CHMP4B, RCC2, GRAP2, STK40, HNRNPAB, H2AC6, CRLF1, PLXNB2, SRF, ZBTB34, ATXN2L, GNAI2, SLK,
SRC, TRAF7, RNF11, ITPR3, TAGLN2, HNRNPUL2, SUSD1, CAPNS1, MTPN, TRIM29, LRP10, ESRP1, ANXA11, YBX1, SF3A1, CRYBG1, PPTC7, RGS10, SPINT1, ATXN7L3, CXCR2P1, KCMF1, DYNLL2, ACTN4, MLEC,
RARG, ATP1A1, KHSRP, HDGF, MFAP3L, HNRNPUL2-BSCL2, ITGB3, UBE2Q1, ANP32A, GRK6, MFN2, USF2, PI4K2B, SLC9A1, ZDHHC5, GP1BA, RAB27B, PCDH1, KLF5, LMNB2, AQP10, MGAT4B, ERF, MSN, SMG5,
ITGA6, VASP, RUFY1, SIAH2, ETDB, GATAD2A, ABHD17A, PBX2, SERPINB13, WDR26, CMIP, ITGB5, ZDHHC7, AQP3, B3GNT3, LAMP1, PCBP1, CSK, PHRF1, RAB35, CNOT12, GANAB, ZDHHC20, XK, TFDP1,
FAM120A, SEPTIN9, USP12, NECTIN1, NCOA4, RPS6KA4, TRIM28, SLC6A6, PTCRA, TCF20, ST14, ZNF185, LIMS1, SF1, UBN1, PTGS1, TLN1, TM9SF3, JUP, SSRP1, PDLIM1, WDR82, EHBP1L1, UBE2H, SH3BGRL2,
ZNRF2, ERMP1, TPM4, GNB1, DCAF12L2, PICALM, PTBP3, BCL9L, TMBIM1, HNRNPL, ATF4, DAZAP1, IPO7, SNX12, UBE3C, CD2AP, JPT2, GPC4, FBRS, PRKCD, TAP2, LARP1, KPNB1, DSG2, KLF16,
PTPN12, ANO6, WDR1, DESI2, LASP1, ARHGEF5, SMCR8, ACTR2, DCAF15, SBNO2, USP7, TCF3, SACK1H, PACSIN2, RXRA, LSR, TREML1, UBE2Z, MBD2, B4GALT5, SUPT6H, GRHL3, NELFB, RYBP, MAX,
CAVIN2, U2AF2, TJP2, MYO1D, GLYR1, MEPCE, CDC42BPB, CNOT1, PGAP6, DIAPH1, TNIP1, DLST, MGAT5, PERP, BICD2, ABCC1, CCNY, PROSER2, MYH9, ACTN1, SH3BP5L, NACC1, CANT1, PRKCSH, TFF3,
SLC71A2, VSIG2, PRKAR2B, TFE3, TRIM25, DNAJC5, PLCB3, CMPK1, CTNND1, PTPN18, GJA1, WIPF1, PCBP2, IFFO2, SAV1, EIF4G1, KHNYN, STRN, SLC7A1, RAD23B, DNM2, MOGS, PABPC1, APH1A, UBTF,
CSNK1G2, TMEM54, TGFB1, SMARCD2, PPP6R1, MKNK2, SZRD1, SH3BP1, RGS18, EIF2AK1, RPL7A, GJB3, ATP11B, LMNB1, CTDSPL, MICALL1, KIAA2013, GPR107, SLC1A5, NPTN, DAPP1, SREBF2, TPT1, HIRA, NCK2,
ARFGEF1, NFE2L1, FGF20, TSPAN33, ELOVL7, ARHGEF18, ELF4, MARK2, BNIP3P24, TUBB1, PABPC4, WRNIP1, NIBAN2, FURIN, KDM5C, MMD, BLTP2, BMP6, IQGAP1, TRIP12, ISY1-RAB43, BAG6, MAPKAPK2, TKT, ITPKC,
GIPC1, ZBTB7B, HNRNPUL1, CSTA, STAT6, ARF3, NOMO2, STRN4, CAB39, EEF2, CAPN1, CTDNEP1, SLC36A1, STK24P1, GPBP1L1, NHSL3, GRK2, GP9, UPF1, VCL, FOSL2, AKT1, PATL1, SP1, FLII
